DNA synthesis involved in DNA repair (GO:0000731)
Homo sapiens, miEAA, GO Annotations indirect mature

microRNAs (211):
hsa-miR-3166, hsa-miR-126-3p, hsa-miR-1279, hsa-miR-5197-3p, hsa-miR-4678, hsa-miR-222-3p, hsa-miR-6859-5p, hsa-miR-133b, hsa-miR-362-3p, hsa-miR-7106-5p, hsa-miR-155-3p, hsa-let-7d-5p, hsa-miR-5698, hsa-miR-7847-3p, hsa-miR-500b-3p, hsa-miR-331-3p, hsa-miR-331-5p, hsa-miR-4458, hsa-miR-4748, hsa-miR-3529-5p, hsa-miR-520c-3p, hsa-miR-34a-3p, hsa-miR-130b-5p, hsa-miR-501-5p, hsa-miR-1237-3p,
hsa-miR-515-5p, hsa-miR-6876-5p, hsa-miR-4464, hsa-miR-6506-5p, hsa-miR-135a-5p, hsa-miR-625-5p, hsa-miR-3664-5p, hsa-miR-193b-3p, hsa-miR-142-5p, hsa-miR-6736-3p, hsa-miR-138-5p, hsa-miR-4790-5p, hsa-miR-1275, hsa-miR-592, hsa-miR-142-3p, hsa-miR-519e-5p, hsa-miR-6825-5p, hsa-miR-4481, hsa-miR-5197-5p, hsa-miR-216a-5p, hsa-miR-98-5p, hsa-miR-3916, hsa-miR-4447, hsa-miR-543, hsa-miR-215-5p,
hsa-miR-488-5p, hsa-miR-6787-3p, hsa-miR-181a-5p, hsa-miR-766-5p, hsa-miR-3945, hsa-miR-6891-5p, hsa-miR-4311, hsa-miR-5010-5p, hsa-miR-8066, hsa-miR-125b-5p, hsa-let-7i-5p, hsa-miR-6862-5p, hsa-miR-103a-3p, hsa-miR-135b-5p, hsa-miR-329-3p, hsa-miR-10b-3p, hsa-miR-6765-5p, hsa-miR-6831-5p, hsa-miR-29c-3p, hsa-let-7g-5p, hsa-miR-1252-5p, hsa-miR-942-5p, hsa-miR-514b-5p, hsa-miR-6882-3p, hsa-miR-20a-5p,
hsa-miR-24-3p, hsa-miR-29a-3p, hsa-miR-3152-3p, hsa-miR-6854-5p, hsa-miR-92a-3p, hsa-miR-4693-3p, hsa-miR-221-3p, hsa-miR-1251-5p, hsa-miR-765, hsa-miR-575, hsa-miR-6807-5p, hsa-miR-199b-5p, hsa-miR-5681b, hsa-miR-383-3p, hsa-miR-329-5p, hsa-miR-4745-5p, hsa-miR-3135b, hsa-miR-6499-3p, hsa-miR-217-5p, hsa-miR-92b-3p, hsa-miR-219a-1-3p, hsa-miR-216b-5p, hsa-miR-4472, hsa-miR-335-5p, hsa-let-7b-5p,
hsa-miR-6868-3p, hsa-miR-5582-5p, hsa-miR-32-5p, hsa-miR-3652, hsa-miR-548at-5p, hsa-miR-6840-3p, hsa-miR-107, hsa-miR-744-5p, hsa-let-7f-5p, hsa-miR-34a-5p, hsa-miR-4717-3p, hsa-miR-4525, hsa-miR-4786-3p, hsa-miR-513c-5p, hsa-miR-324-5p, hsa-miR-6804-5p, hsa-miR-3976, hsa-miR-186-5p, hsa-miR-665, hsa-miR-346, hsa-miR-3185, hsa-miR-9-5p, hsa-let-7c-5p, hsa-miR-6863, hsa-miR-4288,
hsa-miR-3622a-5p, hsa-miR-449b-5p, hsa-let-7e-5p, hsa-miR-149-5p, hsa-miR-93-5p, hsa-miR-155-5p, hsa-miR-192-5p, hsa-miR-3125, hsa-miR-7157-5p, hsa-miR-4673, hsa-miR-5089-5p, hsa-miR-6885-3p, hsa-miR-122-5p, hsa-miR-4474-5p, hsa-miR-1296-3p, hsa-miR-204-5p, hsa-miR-1827, hsa-miR-3662, hsa-miR-26b-5p, hsa-miR-4476, hsa-miR-4430, hsa-miR-224-5p, hsa-miR-6870-5p, hsa-miR-373-3p, hsa-miR-181b-5p,
hsa-miR-4710, hsa-miR-632, hsa-miR-4500, hsa-miR-3617-3p, hsa-miR-4709-3p, hsa-miR-22-3p, hsa-miR-1231, hsa-miR-1295b-3p, hsa-miR-766-3p, hsa-miR-544b, hsa-miR-2053, hsa-miR-7154-3p, hsa-miR-3173-3p, hsa-miR-4310, hsa-miR-379-5p, hsa-miR-619-5p, hsa-miR-6780b-3p, hsa-miR-4533, hsa-miR-3928-3p, hsa-miR-597-3p, hsa-miR-5694, hsa-miR-6077, hsa-miR-877-3p, hsa-miR-4723-5p, hsa-miR-143-5p,
hsa-miR-7855-5p, hsa-miR-3925-3p, hsa-miR-1324, hsa-miR-759, hsa-miR-4665-5p, hsa-miR-4676-5p, hsa-miR-150-5p, hsa-miR-181c-5p, hsa-miR-6894-5p, hsa-miR-23b-3p, hsa-miR-1304-5p, hsa-miR-216a-3p, hsa-miR-4423-3p, hsa-miR-451a, hsa-miR-2115-5p, hsa-miR-4253, hsa-miR-132-3p, hsa-miR-1-3p, hsa-miR-517-5p, hsa-miR-504-3p, hsa-miR-124-3p, hsa-miR-3681-3p, hsa-miR-3927-3p, hsa-miR-128-3p, hsa-miR-183-5p,
hsa-miR-144-3p, hsa-miR-449a, hsa-miR-199a-5p, hsa-miR-136-5p, hsa-miR-5003-3p, hsa-miR-597-5p, hsa-miR-569, hsa-miR-200c-3p, hsa-miR-7111-5p, hsa-miR-4645-5p, hsa-let-7a-5p
